# smoothened signaling pathway involved in spinal cord motor neuron cell fate specification

Organism: Rattus norvegicus
Source: Gene Ontology annotations
Aspect: biological process
Evidence codes: ISO sequence orthology

The series of molecular signals initiated by binding of a ligand to the transmembrane receptor smoothened in a precursor cell in the spinal cord that contributes to the process of a precursor cell becoming capable of differentiating autonomously into a motor neuron in an environment that is neutral with respect to the developmental pathway.

Genes annotated directly (1):
- Gli2 (GLI family zinc finger 2): acts upstream of or within, ISO

Identifier: GO:0021776
Synonyms: hedgehog signaling pathway involved in spinal cord motor neuron cell fate specification; hh signaling pathway involved in spinal cord motor neuron cell fate specification; smoothened signalling pathway involved in spinal cord motor neuron cell fate specification
Parent terms: is a smoothened signaling pathway involved in ventral spinal cord patterning; part of spinal cord motor neuron cell fate specification
